NON RARE IN EUROPE: Melanoma ORPHA:411533
Homo sapiens, Enrichr library Orphanet Augmented 2021

Set type: genes associated with a disease
Resource: http://www.orphadata.org/

Genes (102):
- PPP4R2 (protein phosphatase 4 regulatory subunit 2)
- SENP1 (SUMO specific peptidase 1)
- ATF2 (activating transcription factor 2)
- DDX3X (DEAD-box helicase 3 X-linked)
- DCP2 (decapping mRNA 2)
- ZNF484 (zinc finger protein 484)
- NUFIP2 (nuclear FMR1 interacting protein 2)
- G2E3 (G2/M-phase specific E3 ubiquitin protein ligase)
- ZNF92 (zinc finger protein 92)
- UBA6 (ubiquitin like modifier activating enzyme 6)
- INTS2 (integrator complex subunit 2)
- RIF1 (replication timing regulatory factor 1)
- UBXN7 (UBX domain protein 7)
- LRRC40 (leucine rich repeat containing 40)
- LTN1 (listerin E3 ubiquitin protein ligase 1)
- CHD1 (chromodomain helicase DNA binding protein 1)
- GTF2A1 (general transcription factor IIA subunit 1)
- KLHL15 (kelch like family member 15)
- CTDSPL2 (CTD small phosphatase like 2)
- SCYL2 (SCY1 like pseudokinase 2)
- BTAF1 (B-TFIID TATA-box binding protein associated factor 1)
- TNPO1 (transportin 1)
- LYSMD3 (LysM domain containing 3)
- ZNF654 (zinc finger protein 654)
- LATS1 (large tumor suppressor kinase 1)
- NUP58 (nucleoporin 58)
- PIKFYVE (phosphoinositide kinase, FYVE-type zinc finger containing)
- SCAF8 (SR-related CTD associated factor 8)
- CSNK1G3 (casein kinase 1 gamma 3)
- HAUS6 (HAUS augmin like complex subunit 6)
- MIB1 (MIB E3 ubiquitin protein ligase 1)
- PDS5A (PDS5 cohesin associated factor A)
- DDX6 (DEAD-box helicase 6)
- SIKE1 (suppressor of IKBKE 1)
- BCLAF1 (BCL2 associated transcription factor 1)
- ERCC6L2 (ERCC excision repair 6 like 2)
- PAPOLA (poly(A) polymerase alpha)
- TLK2 (tousled like kinase 2)
- RLIM (ring finger protein, LIM domain interacting)
- MYSM1 (Myb like, SWIRM and MPN domains 1)
- ARID2 (AT-rich interaction domain 2)
- MED13 (mediator complex subunit 13)
- DMXL1 (Dmx like 1)
- ZZZ3 (zinc finger ZZ-type containing 3)
- SP3 (Sp3 transcription factor)
- LIN54 (lin-54 DREAM MuvB core complex component)
- TRIP12 (thyroid hormone receptor interactor 12)
- USP34 (ubiquitin specific peptidase 34)
- SOCS4 (suppressor of cytokine signaling 4)
- RNGTT (RNA guanylyltransferase and 5'-phosphatase)
- TRIM33 (tripartite motif containing 33)
- OSBPL8 (oxysterol binding protein like 8)
- ZNF644 (zinc finger protein 644)
- AQR (aquarius intron-binding spliceosomal factor)
- LCORL (ligand dependent nuclear receptor corepressor like)
- MIER3 (MIER family member 3)
- GABPA (GA binding protein transcription factor subunit alpha)
- USP37 (ubiquitin specific peptidase 37)
- NUP153 (nucleoporin 153)
- EPC2 (enhancer of polycomb 2)
- PUM2 (pumilio RNA binding family member 2)
- ZNF280C (zinc finger protein 280C)
- ALG10 (ALG10 alpha-1,2-glucosyltransferase)
- WAPL (WAPL cohesin release factor)
- PTBP3 (polypyrimidine tract binding protein 3)
- TASOR2 (transcription activation suppressor family member 2)
- BRAF (B-Raf proto-oncogene, serine/threonine kinase)
- PHIP (PHIP subunit of CUL4-Ring ligase complex)
- SMARCAD1 (SNF2 related chromatin remodeling ATPase with DExD box 1)
- RC3H2 (ring finger and CCCH-type domains 2)
- ZNF678 (zinc finger protein 678)
- N4BP2 (NEDD4 binding protein 2)
- PTAR1 (protein prenyltransferase alpha subunit repeat containing 1)
- RBM12 (RNA binding motif protein 12)
- CNOT6 (CCR4-NOT transcription complex subunit 6)
- GNA13 (G protein subunit alpha 13)
- SPAST (spastin)
- RANBP2 (RAN binding protein 2)
- UBR5 (ubiquitin protein ligase E3 component n-recognin 5)
- NRAS (NRAS proto-oncogene, GTPase)
- PPP6R3 (protein phosphatase 6 regulatory subunit 3)
- AP1G1 (adaptor related protein complex 1 subunit gamma 1)
- TRPM7 (transient receptor potential cation channel subfamily M member 7)
- ZBTB11 (zinc finger and BTB domain containing 11)
- ZNF451 (zinc finger protein 451)
- SMARCA5 (SNF2 related chromatin remodeling ATPase 5)
- RBM27 (RNA binding motif protein 27)
- SUZ12 (SUZ12 polycomb repressive complex 2 subunit)
- PANK3 (pantothenate kinase 3)
- EXOC5 (exocyst complex component 5)
- ARL5B (ARF like GTPase 5B)
- CCNT1 (cyclin T1)
- TAF2 (TATA-box binding protein associated factor 2)
- ZBTB21 (zinc finger and BTB domain containing 21)
- CHML (CHM like Rab escort protein)
- RLF (RLF zinc finger)
- MATR3 (matrin 3)
- TOPBP1 (DNA topoisomerase II binding protein 1)
- ZBTB33 (zinc finger and BTB domain containing 33)
- WRN (WRN RecQ like helicase)
- WDR36 (WD repeat domain 36)
- IREB2 (iron responsive element binding protein 2)
